Gene set: phosphatidylinositol phosphate phosphatase activity
Species: Homo sapiens
Database: Harmonizome dataset GO Molecular Function Annotations
Description: Catalysis of the reaction: phosphatidylinositol phosphate(n) + H2O = phosphatidylinositol phosphate(n-1) + phosphate. This reaction is the removal of a phosphate group from a phosphatidylinositol phosphate. (Gene Ontology, GO_0052866)
Link: http://amigo.geneontology.org/amigo/term/GO:0052866
Set type: molecular function
Association: gene-molecular function associations from curated gene annotations
Measurement: association by literature curation

Genes (20):
- FIG4 (FIG4 phosphoinositide 5-phosphatase)
- INPP4A (inositol polyphosphate-4-phosphatase type I A)
- INPP4B (inositol polyphosphate-4-phosphatase type II B)
- INPP5B (inositol polyphosphate-5-phosphatase B)
- INPP5E (inositol polyphosphate-5-phosphatase E)
- INPP5J (inositol polyphosphate-5-phosphatase J)
- INPP5K (inositol polyphosphate-5-phosphatase K)
- MTM1 (myotubularin 1)
- MTMR1 (myotubularin related protein 1)
- MTMR14 (myotubularin related protein 14)
- MTMR2 (myotubularin related protein 2)
- MTMR3 (myotubularin related protein 3)
- OCRL (OCRL inositol polyphosphate-5-phosphatase)
- PIKFYVE (phosphoinositide kinase, FYVE-type zinc finger containing)
- PTEN (phosphatase and tensin homolog)
- PTPMT1 (protein tyrosine phosphatase mitochondrial 1)
- SACM1L (SAC1 like phosphatidylinositide phosphatase)
- SYNJ1 (synaptojanin 1)
- SYNJ2 (synaptojanin 2)
- TPTE2 (transmembrane phosphoinositide 3-phosphatase and tensin homolog 2)
